# transcription regulator recruiting activity

Organism: Homo sapiens
Source: miEAA, miRPathDB GO Molecular function mature

microRNAs (2):
hsa-miR-211-5p, hsa-miR-4755-5p
